Organism: Homo sapiens
Source: Enrichr library BioPlex 2017
Set type: proteins that physically interact with the named protein or belong to its complex
Resource: http://bioplex.hms.harvard.edu/

Genes (25):
RAP2C, RAP1GDS1, NFKBIA, FGB, HDAC7, RABL3, RHOC, AK9, LUM, TSC22D4, RASL10A, VASH1, PKN2, ARHGEF1, DNAL1, PKN3, KLHL20, LDB3, ARHGEF12, ARHGEF11, ARHGEF2, CTSA, DAAM1, GLB1, IRGC

Gene list: RHOA
